Gene set: BHY
Species: Homo sapiens
Database: Enrichr library DepMap CRISPR GeneDependency CellLines 2023
Set type: genes whose CRISPR knockout reduces the fitness of a cancer cell line
Resource: https://depmap.org/

Genes (384):
CBX1 PKN2 C19orf25 ALG5 SHC1 H1-2 RAB10 GGNBP2 LCE3A SLC25A38 NSMCE1 IMPDH2 H2AC8 UBA5 VPS45 WDR73 TUBE1 SSBP3 KLF5 SNAI2 FOSL1 BCAR1 EIF3L THRAP3 CNOT7
DERL2 PALB2 FLII NUP35 KNTC1 UNC50 E2F1 PNRC2 TUBB4B SCNM1 RPL35A COG2 RPL7L1 CAND1 KXD1 CLK2 KRTAP4-3 BBLN KRT8 DDN TP63 EGFR TSEN34 UBA6 RNH1
ITGB1 ADAM11 TIGD1 MLX P2RY6 TAF13 EMC6 ATP6V0A1 CEP55 NPAS4 KAT2A RGP1 UBE2V1 VPS54 TNPO1 SAFB GTSE1 ADSS2 JUNB LENG8 VPS4B TRAPPC2L EMC1 KRTAP21-1 CRYGD
NAA35 NUP58 VPS16 DCP2 ORC3 DPM2 DMXL1 KRT33A BTAF1 PIGH SPATA31A7 PRKRIP1 RABL2A F3 SPTSSA TIPRL KEAP1 CSDE1 RRN3 TFAP4 VPS52 PPP2R2A MAEA GJA3 MARVELD3
STXBP3 LCE1B COIL AKIRIN1 RAB18 PIK3R4 RAPGEF1 CD2BP2 STAG2 SLC33A1 PCNX3 PC SPNS1 COG4 NPM1 RELA SLC2A1 MCPH1 RPS2 NFKBIE TMSB10 GSDMA RBM33 YIPF6 RTRAF
MSL1 IST1 UFC1 PDCD6IP ACSL3 EDC4 RNASEK ENO1 CASC3 ASCC3 KRTAP5-9 TBC1D20 CEP85 RPL15 CCNC LIN54 CEPT1 ACACA DERL1 GATAD2A UGP2 KLF16 OR51I2 WWTR1 CNOT11
TM2D1 EIPR1 TLN1 FCGR1A RCOR2 TPRKB SSR2 UGCG CKS2 USP17L13 RMI2 PTPN1 DDA1 SPRING1 SUMO2 RANBP1 ZFP36L1 REV3L RPL6 TIPARP RER1 RAB6A USP32 FUBP1 EPOP
ATP6V0E1 WDR70 RPS10 RPL13A MAPRE1 RPSA GOLT1B EAF1 GRHL2 CNOT9 CDK6 NSMCE2 ITGA3 RND1 SETD1B SEPHS2 MMGT1 ASNS WAC KIF2C LSM14A OST4 MBTPS2 SLC38A2 OR4C46
CPAMD8 IDH3A KIF14 TNFAIP3 DUXA RAB3GAP2 YTHDF2 FCHO2 EIF5B KRTAP5-1 SMG1 FIG4 ISYNA1 TEAD3 EDF1 SRSF9 PPME1 SMS SNRNP48 AMY2A LAMTOR4 LCE1F TXNRD1 WDR26 FGF19
RPL21 NISCH PSMG1 HSBP1 USP18 BCAP31 CCDC51 DOLPP1 MT2A LLPH RNF168 ALG8 ALG10B DPM1 TGFBRAP1 CTAGE9 INTS13 SMPD3 RAB14 TACC3 NDUFB1 UBE2H HAPLN2 CDK5RAP3 NONO
KCTD10 INTS4 RASGRP2 NR2C2AP ZC3H13 MYO1H DOCK5 METTL15 PDPR USE1 BIRC6 PTMS SCYL1 CLCC1 TBC1D10C SPTLC2 TRAPPC13 ZNF91 NFE2L3 LRRC37B OR5L2 UBR5 HNRNPA1 ZNF511 SETD5
GOLGA6L6 RPL36A YWHAZ OR10A4 TRAF2 RBM15 KRTAP5-3 RRAGC EMC2 EIF1AY KIF18B YAP1 LCE2C OR1E2 TEAD1 SOCS3 MATR3 COG6 COG7 VMA21 TBL1XR1 IER3IP1 DPM3 FADD ATP23
LARP1 TMEM230 LGALS9B PTAR1 ATXN7L3 OR6C6 PIK3CA ARHGEF7 KATNB1 RRAGA RPL23A VPS53 RPP25L CTDNEP1 PTK2 EMC4 WDR36 EEF1A1 INTS10 CHMP1B SNRPD3 GOLGA8R LST1 CBLL1 ISG15
RBSN TMCO6 STX4 DIPK1A RAB3GAP1 MYBL2 VPS4A INTS14 MARCHF5 AIFM1 TMEM167A TEN1 THUMPD1 ICE2 VTI1B NFKB2 CNOT2 TSC22D2 BRMS1 CACNB3 MARK2 C5orf15 UFM1 NACA2 NME2
FAF2 LGALS9 LRRC37A2 RAB7A NASP DHCR7 EFR3A BET1 YIPF5 INTS15 VPS8 GAB1 ZFC3H1 AKTIP SDHAF2 C18ORF21 UBC ARHGAP29 PNISR OR4D9 GOLGA6B STAMBP CIT FASN TWF1
BRAT1 CWC25 CTTN POLR2M NCOA4 CYLD UCHL5 RAB5C SLC10A7
